Organism: Rattus norvegicus
Source: Gene Ontology annotations
Aspect: biological process
Evidence codes: ISO sequence orthology

Genes annotated directly (3):
- Naca (nascent polypeptide associated complex subunit alpha): involved in, ISO
- Btf3 (basic transcription factor 3): involved in, ISO
- Btf3l9 (basic transcription factor 3 like 9): involved in, ISO

GO term: negative regulation of protein localization to endoplasmic reticulum
Any process that stops, prevents or reduces the frequency, rate or extent of protein localization to endoplasmic reticulum.
Identifier: GO:1905551
Synonyms: down regulation of protein localisation in endoplasmic reticulum; down regulation of protein localization in endoplasmic reticulum; down regulation of protein localization in ER; down regulation of protein localization to endoplasmic reticulum; down-regulation of protein localisation in endoplasmic reticulum; down-regulation of protein localization in endoplasmic reticulum
Parent terms: is a negative regulation of protein localization; is a regulation of protein localization to endoplasmic reticulum
Regulates: negatively regulates protein localization to endoplasmic reticulum
